KMT2A (lysine methyltransferase 2A)
Homo sapiens, ChEA3, ReMap ChIP-seq library

Content: genes near the strongest ChIP-seq peaks of the factor, merged over experiments

Putative targets (1452):
JMJD1C-AS1, MBNL1-AS1, REEP3, JMJD1C, TAPT1-AS1, TAPT1, CDK6, BCL11A, RNU6-82P, MBNL1, ARPP21-AS1, PRSS12, GNAQ, MEF2C-AS1, TEX41, RNU6-790P, ARPP21, ZEB2-AS1, ANXA2R, LINC01221, ZC3H12C, ZEB2, LINC01222, CHST15, TBC1D14,
HOXA7, SUPT3H, ZCCHC7, CDKN2C, FAF1, KLRK1, APOLD1, HOXA3, SMAD9, HOXA6, HOXA10-AS, MIR196B, TCF12, CDKN1B, MEIS1-AS2, PROM1, IKZF1, SENP6, HOXA9, HOXA5, CCN2, MEIS1-AS3, MEIS1, IGF2BP2, CPEB2,
HIVEP2, RNF220, CPEB2-DT, RUNX2, ZBTB35, EBF1, LINC02202, CLECL1, PPP2R5C, LEF1, AFF1, LEF1-AS1, HOXA10, BCL7A, SOCS2-AS1, RNU6-1338P, IRAG2, PAX5, MEF2C, MIR4466, SOCS2, ARID1B, BCL6, TTC36, TGFBR2,
LMO4, RHOBTB3, MIR1227, SOX4, FUT4, PIWIL4, RHOH, HOXA11-AS, PARP8, MIR548AA2, KLRC4, MIR6789, HOXA11, HNRNPF, KLRC4-KLRK1, SF3A2, LINC02909, ARID2, CARINH, TWIST1, DAD1, LINC02362, PLEKHJ1, MIR181A1HG, UBASH3B,
MIR548AQ, RN7SL756P, LINC02363, TMEM25, HOXA4, DLEU2, WBP4, ELF1, LINC02332, HOXA-AS3, SNORD3J, GPR19, PBX3, ABHD4, SNORA24, RNU6-369P, IRF2, SNHG8, HHEX, RCBTB2, CNOT6L, HMGB2, FAM78A, MARCHF3, PTGER4,
NEGR1, TRAC, BCAT1, ZFP36L2, LAMP5, LINC01126, LAMP5-AS1, LINC02390, TRAJ1, H2BC6, RN7SKP9, TRAJ2, GPR18, CCNT2-AS1, TRAJ3, CCNT2, TRAJ4, ZFP36L1, FNDC3A, FMNL2, LIPC-AS1, ALDH1A2, ZSWIM6, MIR4526, MIR1244-1,
ALCAM, PITPNM2, WT1, WT1-AS, BBX, HLX, TRAJ5, CNPY4, HLX-AS1, MYB, SRP14-DT, MCM7, SRP14, UBAC2, TAF6, IGF2BP3, UBAC2-AS1, IFTAP, LINC01004, AP4M1, RREB1, KMT2E, KMT2E-AS1, RCSD1, MIR3960,
CDK9, PITPNC1, PHLPP1, TRAJ6, MCFD2, PTMA, ZCCHC2, EGLN1, AMH, STIM2, BLK, MEF2C-AS2, TRAJ7, H2BC5, CHD7, NR3C1, HCCAT5, ARL6IP5, ASF1A, H1-4, MIR4321, UBA3, TRAJ9, MIR9-2, SPATA9,
RN7SKP292, RAG2, LRCH1, SH2D3C, NNT, IGF2BP2-AS1, NNT-AS1, SENCR, SMYD5, MIR613, FLI1, TRAJ10, FPGS, H4C4, PRKCE, RNU6-972P, EDEM1, PSMD12, PHIP, MAP3K1, TRAJ11, KCNQ5, KIF18A, METTL15, FOXO1,
PLPP7, MYCBP2, MIR4740, PAPOLA, ETV6, HMGA2, TRAJ12, GPR150, PPP3CC, KLRC3, STK3, IRF2BP2, ESYT2, ELOVL6, FGF9, OSR2, SCML4, HNRNPU, MBLAC1, MIR106B, TRAJ13, MIR93, PLXNC1, MGAT2, RPL36AL,
RN7SL487P, MIR25, GATA3-AS1, GATA3, PRADC1, TRAJ14, ENDOD1, SAP30, CCT7, DNAAF2, ZHX2, RNU6-60P, DLEU1, MAPKBP1, SRSF8, BAHCC1, ARHGEF6, LINC01922, TRAJ16, ADAM10, DIPK1C, CNST, TFB2M, UBXN2A, FLT3,
ATAD2B, PSEN1, EIF2AK3, LNPEP, MND1, TSHZ1, PIK3CD, PIK3CD-AS1, SSBP2, TRAJ17, RNU6-1016P, FAM133B, PTGR3, BCAS4, CD69, H3C4, TBC1D2B, SH2D7, TRAJ18, PDF, CRAMP1, TRAJ19, RNU6-336P, IFT140, ABHD3,
LRIG1, MIB1, TRAJ20, ANXA4, KCNQ5-IT1, MYB-AS1, COPS6, RN7SL521P, C6orf120, PTCH1, WDR27, ZNF425, ZNF398, RICTOR, RNU6-677P, TRAJ21, FBXL4, NIP7, COG8, MIDEAS, H2AC7, BID, CDKN2AIP, TMF1, HOTTIP,
H2BC7, MIR9-2HG, CAMK2D, ETS2, LINC00528, HEXB, MIR3665, CLEC2D, ENC1, TMEM165, SLAIN1, SRD5A3-AS1, BIRC2, RELCH, CAB39, RAP1GDS1, CNOT2, RNU6-142P, LARP1B, FHIP2A, PIGN, PPP1CB, BIRC6, TARBP1, SYT1,
RNF170, BCL2, PPIC, SERINC5, WASL, FGD6, VEZT, HOOK3, B3GALNT2, LDLRAD4, SCAF4, OTUD1, FAM43A, GOLPH3, ZBTB1, YBX3, GGPS1, LRRC8C, PDE7A, CHPT1, UBTF, CUL1, CDK13, ARID4B, PLEKHG3,
TUBA1B, LRRC8C-DT, PROSER1, PDS5A, CITED2, SENP5, ANP32A, CYBRD1, MIR1281, ASAP2, PKM, APBB1IP, NHLRC3, MIR4469, GUCY1A1, YY1, USP1, NIPBL, RANBP9, NEK7, STAG2, TRAJ22, ACSS1, SPEN, LIN54,
EP300, RNF168, PLEKHO1, LRRC41, ST8SIA4, CLEC2B, NDUFAF6, ZBTB25, UQCRH, DRC8, PIGL, LMNB1, LMNB1-DT, SLC11A2, NSD3, SPRY2, MSL2, NAA15, CPNE8, CCNE2, MYC, LYN, MEF2A, ZMYND8, ANP32B,
E2F7, CDKN1A, BCL2L11, LBH, ARID5B, CLEC14A, TBC1D5, GAB2, GLRX2, TMSB4X, RNU2-25P, NCOR1, SATB1-AS1, NDUFC1, DGKD, H4C9, POLE2, KLHDC1, SPESP1, LETM2, FNBP1, MIR3136, SATB1, MIR3198-1, TTC31,
RNU7-143P, CASC11, PANDAR, PPP1R3B, CCDC142, TRAJ23, GPR176, RNU6-87P, PAN3-AS1, FGFBP3, PAN3, MTMR6, PPP3R1, TRAJ24, FERD3L, CCDC134, CD70, DCAF10, LINC01058, DGKH, EXOSC3, EFNB2, ANKRD12, NOTO, NDUFV2-AS1,
NUDT19, RN7SL68P, HAAO, RNU6-10P, TMEM126A, HOXA13, C11orf97, ACOXL-AS1, H2AC11, PCDHGC3, RNU6ATAC30P, TRAJ25, FAM174B, ADCY9, TP53BP1, H2BC11, ZNF487, ZSCAN16-AS1, PHF10, PIK3R1, TMCO1, CHST11, TRAJ26, UCK2, MAP1A,
SQLE, PCDHGC4, DUSP1, ZC3HAV1, FXYD4, ITPRIPL1, ABHD17B, RNU6-1273P, MRPL53, H4C5, MIR4716, ZKSCAN8, COPS2, GALK2, C9orf85, ZNF3, MRPL1, PCDHGC5, GPR107, H2BC12, TTC7A, KMT2A, ZNF786, CARS2, HSPE1,
HSPE1-MOB4, MOB4, H2AC12, RNU6-615P, ABRACL, NIPSNAP3B, EIF2AK4, ING1, NIPSNAP3A, ZHX1-C8orf76, IMPA2, MIR3143, PLCB1-IT1, ERO1A, HSPD1, SUGT1, FOXP1-IT1, ZSCAN16, VPS37B, H2BC15, MINDY2, IDE, TXNDC15, UCHL5, ZNF395,
ZHX1, FOXP1, H2AC15, RO60, IRS1, CSNK1G3, TRAJ27, SERPINF1, FBXO5, ANKRD13D, KIF11, FAM167A, FES, ZNF688, EIF2AK2, RN7SL806P, MTRF1L, TMEM126B, ZNF785, CEP76, IQCH-AS1, RUBCN, DLG2, MAP2K5, TRAJ28,
PTEN, ATP8A1, DBF4, DOP1B, KLLN, SLC25A40, NUP58, SOX7, DOCK11, BTAF1, C15orf61, HSDL2, SLC7A6, PDIA4, KDSR, BKGD, VPS4A, CBR3, LINC00184, LRRC8D, SANBR, MAT2B, LINC00114, TNFRSF11A, H4C12,
GRK2, GRIN2B, TRIM37, SCARNA18B, ARGLU1, SREBF2, ADGRF3, LETMD1, MIR1827, NXPE3, HNRNPA1L2, RPS29, ITPKB, MFAP1, TUT4, CDC73, CRLS1, PSMC2, EFCAB7, LINC01907, VAT1L, CD47, DCAF17, STXBP3, TPGS2,
IFIT5, MIR760, LIPA, DNAJC2, KIAA1958, HSDL2-AS1, HBEGF, USP45, CLASP2, DNAJB14, IFIH1, KIAA1328, RNU6-947P, KLRF2, TNKS2, GPLD1, TNKS2-DT, ZNF821, SERP1, DYNC1LI1, PPM1D, SIRT7, LINC00506, MCM8-AS1, NFKB1,
FAS, GCA, IGF1R, ITGB3BP, KDM1A, MIMS1, RNMT, ACTA2, APPL1, IGFBP7, YAF2, PPHLN1, PGM1, KIF20B, CRTC3, KLHL2, ARSB, OSBPL8, ZNF410, BCAR3, SLC35D1, MBLAC2, ABCB10, ARAP2, EFR3A,
AP5M1, DNAJC3-DT, NCOA2, CCDC50, YTHDF3, GPR63, DNAAF10, PDZD8, ANKRD27, HSPA8, ITGB1BP1, UBE2K, CHD1, DRAM2, EXOC5, CPSF3, ALDH5A1, FNIP1, CACHD1, YTHDF3-DT, HTR7, GABPB1-AS1, SLC16A1-AS1, NDUFAF2, GLG1,
SETD2, RESF1, MAP7, PTDSS1, ERCC8, RC3H1, PCNX4, USP24, GRIP1, MCUB, SCCPDH, DNAJC3, CSGALNACT2, ZNF407-AS1, BMP2K, HERC3, DOCK7, FUT8-AS1, TRAM1, RAP2B, MIR1538, MTERF3, CHD1-DT, MEGF9, PNO1,
PTPN4, CACUL1, SMCO1, HERPUD1, METTL8, AKAP7, SCAMP1, TSC22D1-AS1, SAV1, SEPTIN11, ZFAS1, SNX13, THAP5, ZNF407, RDX, ANKRD28, N4BP2, PELI1, SYNE2, KPNA4, FUCA2, HELZ, PRKD3, LINC02207, LACTB2-AS1,
RSBN1L, ZC3H7B, NRIP1, SLC44A1, CNIH3, PNPLA8, RRAGD, GIN1, PPIP5K2, ANKIB1, ERBIN, SLC30A1, TOP1, TMPO, VIRMA, SCAMP1-AS1, THUMPD3-AS1, DGKE, KRIT1, RNF103, DNAJB9, TDRD3, SNRNP200, ANKRD17, JAK2,
PHACTR2, GABPB1-IT1, WAPL, CCNL1, LRR1, APTR, TP53BP2, CEPT1, GNB4, KIF9-AS1, RRAGA, HSP90AA1, C21orf58, UBQLN2, SELENOT, PLEKHA3, SLC71A1, RAP2A, SMPDL3A, TTL, FBXO11, TOGARAM1, STT3B, POLR2B, LRRK1,
TTC39C-AS1, SAXO1, IGFBP7-AS1, SLC20A1, FOXN2, CTPS2, RAB3IP, MCM4, PRKDC, MPC2, ZDHHC2, RNA5SP18, SYPL1, WDR20, UGCG, TSC22D1, PCNT, LRRC1, TOP2B, MIR378D2, USP3, DUT, TBC1D4, RMI1, GPBP1,
ATP2B1-AS1, GPM6B, MIR4442, UBE2N, TSTD3P, MAPK14, HNRNPK, ZNFX1, NOL7, RORB-AS1, ZNF217, EXOSC8, TIPARP-AS1, WAC-AS1, GABPB1, DMTF1, TET2, TMEM192, ASAH1, CREB1, TRIM24, NUDT3, PPM1K, PCNX1, KDM6A,
FAM120A, FCHSD2, ATOX1, SLC25A24, WAC, EPB41L2, SIAH2-AS1, RNU6-650P, TMPO-AS1, ATRNL1, DCAF6, ARHGAP5-AS1, RORB, ID3, SIAH2, NSMAF, FRY-AS1, ZMYND11, MGAT5, CALHM6, ALG5, SLC16A1, MAP3K20, ATXN2-AS, SERBP1,
N4BP2L1, MAN1A2, BAZ1A, TRAJ29, ATXN2, ATP2B1, AMD1, NFAT5, SMCHD1, VLDLR, PPM1H, PRP4K, FRYL, ELF2, MIR6782, FAR2, TMCC1, TRIO, GPD2, ELOVL5, FKBP7, ARHGAP5, MID1IP1-AS1, RGS9BP, RNA5S17,
MBP, CCSAP, SNORD12C, PGAP1, UTS2B, WTAP, HACD1, STAM-DT, DDHD2, DUSP22, TAF6L, G3BP1, PRL, MIR15B, NDUFV2, RN7SL689P, BZW1, IFT80, HESX1, TMCC1-DT, CDK19, WDR76, B3GNT2, MIR16-2, NOG,
STAM, SETD5, FAM120AOS, CTCF, PELI2, IRF4, HIF1A-AS1, UBL3, ZBTB10, ANP32E, PDPN, HIF1A, CABLES1, USP43, NOA1, AHSA2P, TP53I13, FUT8, TIPARP, RN7SKP85, KLHL11, MIR4505, MLLT11, ABHD15, SGMS1-AS1,
RNU6-628P, BCLAF1, ZNF292, MANF, SMC4, SMCO4, UBE2J1, TMED6, SGMS1, ZNF655, ZBED8L, FURIN, MIR4437, RNU2-17P, ATL1, LSG1, MAN2A2, RBBP6, WDR26, SNORD12B, MOGS, MAP4K5, CILK1, POLR3G, MIR4422HG,
PSMC6, AFF4, RNASEH2B-AS1, RNU4ATAC18P, SAMD13, TMEM179B, SNORD12, DCAF13, SFI1, SLC25A32, C5orf24, TRAJ30, RNU6-1024P, VPS13B, RIMOC1, RNA5S16, GNG10, RTP2, SLC26A8, LINC01585, CD109, RBM25, MID1IP1, DNAJC25-GNG10, MIR5190,
DNAJC25, MIR636, CMTM7, ELOA-AS1, H2AZ1, GYPC, RNU6-1262P, PITHD1, MFSD11, RNASEH2B, TEX46, HAUS1, ATP5F1A, SNORD14C, LDHA, F2R, SRSF2, GAPLINC, ATAD1, MRPL44, GRB2, EVI2B, TNRC18, EIF4ENIF1, PTPMT1,
PLPP5, NDUFS3, CELF1, RBM15B, RN7SL498P, SNORD14D, MIR6748, AP3D1, MTO1, MIR3678, C17orf67, PLGRKT, ITGA4, ABHD15-AS1, ASPH, MIR4470, POFUT3, GALC, HIPK3, DYNC2I1, POLR2G, RN7SKP299, HMMR-AS1, RNU2-52P, TMEM223,
PPFIBP1, SHOX2, SNORD14E, NRROS, SRSF11, LRRC40, PIGX, TRIM52, TRIM52-AS1, PTTG1, DOT1L, MAP3K5, MIR6514, CGAS, CCNC, RSRC1, SEC24A, SLU7, EAF1, SNORA40, CNDP2, RNA5S15, RNU6-835P, SMAD9-IT1, MIR4712,
SAR1B, LEPROTL1, NRN1, DYNC1H1, RC3H1-IT1, EVI2A, ATR, KDM4A-AS1, CDC37L1-DT, CDC37L1, SOWAHD, MIR3679, TAF5, ZNF764, CHASERR, CLIC4, SUSD6, MAFG, C3orf38, CGGBP1, MIR3159, MILIP, RUFY3, CREB3L4, NCAPH,
EBLN3P, RN7SL488P, SETD9, SLC39A1, OFD1, RNU6-784P, MSL1, RNU6-975P, TRAPPC2, TRAF3IP2, L3MBTL3, MIR548C, METTL23, JMJD6, RN7SL652P, EMB, RN7SL78P, RNU6-340P, TRAJ31, RNU6-94P, LINC02320, RNU6-938P, SRI, FBXO4, RNU6-520P,
HEXIM2, PAIP1, MIR1304, TDP2, ACOT13, RASSF3, SYAP1, REPS1, RNU6-939P, PMS1, SNORA18, ORMDL1, LINC01063, METTL6, SNORA1B, MIR1284, TMEM131L, SNORD5, RNU6-1214P, RN7SL311P, RN7SL644P, NOL11, LINC01400, ATP5MC3, TMEM14EP,
RNA5S14, GATC, TRIAP1, TMEM268, VPS16, NUP85, MIR6737, CD274, PCED1A, BICRAL, SUMO2, WDFY1, ST3GAL3, SOD2-OT1, ACAT2, ZBED11, FBXL5, THAP2, C4orf36, IFT56, AFG3L2, RNU7-129P, PRELID3A, SNORA8, MAK16,
RNU6-112P, GPR65, MIR3128, ZFC3H1, EOGT, ZNF639, RNA5SP78, ATF2, XKR4, MIR4312, LINC00239, PLCB1, H4C11, RN7SKP244, SNORA1, C1orf56, NEXN-AS1, MIR933, ST20, TBC1D8-AS1, SH2D4B, ST20-MTHFS, RAB44, ZNF572, ST20-AS1,
TBCC, GNG5, XBP1, PAK2, CRTC2, NEXN, SNORD6, NARS2, LINC01003, RACK1, MGARP, NMI, NIPA1, RMP64, TCP1, SARAF, MRPL18, SNORA32, SRM, SPATA6L, RNU6-1311P, PCYT2, LDLRAD4-AS1, EXOSC10, RNA5SP143,
RN7SL153P, JTB, RNA5S13, FABP7, TRAJ32, LINC00471, MIER3, SNORA29, SNORA25, IARS1, MIR7-1, NBAS, CENPP, MIR4422, TMEM267, CDC42SE1, RAD52, SLC4A9, NOL8, PPTC7, RNU6-178P, MIR5192, ERC1, ARK2N, GABPB2,
NXF1, PRPF38B, LINC01013, STARD9, MIR320C1, ZNF442, RFESD, JAM2, SNORA84, MIR3651, SPIRE1, RN7SKP55, BICD1, MIR7706, PSMG2, SNX30, AKAP13, SNORA40C, RNU6-1115P, RN7SL362P, CHD2, ATXN7L3, LMBR1L, CASC3, PLPP6,
QPRT, LGR4, OXCT1, UTP3, LINC02453, BRWD1-AS2, TRAJ33, OXCT1-AS1, PCGF6, PLS1, MAML1, ZBTB3, BRWD1-AS1, RPA1, C18orf15, PTCD2, LTN1, LINC01968, RNU6-761P, WBP1, SNORA20, MPZL1, MRPS27, CERS6, RNU6-28P,
HEXIM1, COX20, RNA5S12, RNU7-179P, FBXO9, LINC00837, OAZ1, FYTTD1, CNIH1, SCOC, TMEM62, EAF2, C8orf44, SGK3, JSRP1, IQCB1, SLC7A6OS, RNY1P16, LINC00426, SNORD95, PRMT7, VCPIP1, MXD1, PEX39, ARL3,
PTBP3, SFXN2, BIRC6-AS1, NFKBIZ, BCOR, MIR3146, KIF23, MIR4482, C11orf71, SOD2, NUMB, TRAJ34, WSB1, CHRAC1, MIR4522, ADK, ZNF844, KANSL1L, HBS1L, SUV39H2, CDKN3, RNU7-123P, RNU6-752P, LBX2-AS1, SKIDA1,
COPS4, AP3M1, RBM7, BYSL, ZNF518A, SERPINB12, KIAA0319, RNU6-387P, MED20, MIR3139, GSTO2, SCARNA8, RNU7-79P, BRWD1, RNA5SP146, FNDC7, ARF6, RNU6-311P, RPP30, RAB9A, MLLT10, MIR563, H2AC16, OSGEPL1, BLOC1S4,
DERL1, CISD2, UBE2D3, SNORD96A, NFS1, ROMO1, RNU2-22P, RNU2-58P, OSGEPL1-AS1, SMYD4, LBX2, RWDD2B, TBC1D31, BCR, PRKAA1, ATE1, H1-2, ATE1OSP, RNA5S11, ZBED8, TBC1D30, DHX30, FAABTP, PUS10, MIR3142HG,
RPN1, RNA5SP466, SLC35G2, ITM2B, MLXIP, LAP3, SPN, LINC01971, NSMCE4A, TRAJ35, VPS36, E2F5, RN7SL442P, RNU5E-10P, TBK1, C5orf34, RANGAP1, MIR155HG, LINC01816, MIR3175, SRSF9, ARHGAP10, PRMT9, DDI2, DYNLL1,
RN7SL223P, MARCHF6, H1-5, UST, CDPF1, OIP5, ATP6V1G1, NUSAP1, API5, SPART-AS1, CLN5, XPOT, CCDC169-SOHLH2, CCDC169, LINC01517, PPP6C, STK38, OIP5-AS1, VSX1, SERINC4, MRE11, IARS2, ANAPC5, PEX13, ANKRD49,
SERPINB13, COX6A1
